Organism: Homo sapiens
Source: Gene Ontology annotations
Aspect: biological process
Evidence codes: IBA biological aspect of ancestor; IDA direct assay; IEA electronic annotation; IGI genetic interaction; IMP mutant phenotype; TAS traceable author statement

Genes annotated directly (11):
- MTPN (myotrophin): involved in, IDA PMID:10329199
- NHERF1 (NHERF family PDZ scaffold protein 1): involved in, IMP (occurs in intestinal epithelial cell; happens during gland morphogenesis; happens during establishment of epithelial cell apical/basal polarity) PMID:24862762
- LAMTOR4 (late endosomal/lysosomal adaptor, MAPK and MTOR activator 4): involved in, IMP PMID:22980980
- ARHGAP5 (Rho GTPase activating protein 5): involved in, IBA
- LAMTOR5 (late endosomal/lysosomal adaptor, MAPK and MTOR activator 5): involved in, IMP PMID:22980980
- MTOR (mechanistic target of rapamycin kinase): involved in, IMP PMID:22424946; IEA
- RPTOR (regulatory associated protein of MTOR complex 1): involved in, IMP PMID:12150925
- RARG (retinoic acid receptor gamma): involved in, TAS PMID:18438858
- RAP1GAP2 (RAP1 GTPase activating protein 2): involved in, IGI with UniProtKB:Q99N50 (occurs in kidney epithelial cell) PMID:24284068; IMP (occurs in kidney epithelial cell) PMID:24284068
- MSN (moesin): involved in, IMP (occurs in intestinal epithelial cell; happens during gland morphogenesis; happens during establishment of epithelial cell apical/basal polarity) PMID:24862762
- ARHGAP35 (Rho GTPase activating protein 35): involved in, IBA

Further genes annotated to more specific terms (123):
- ABCB8 (ATP binding cassette subfamily B member 8)
- ABL1 (ABL proto-oncogene 1, non-receptor tyrosine kinase)
- ADCY10 (adenylate cyclase 10)
- ADNP (activity dependent neuroprotector homeobox)
- AKT1S1 (AKT1 substrate 1)
- AMOT (angiomotin)
- ANAPC2 (anaphase promoting complex subunit 2)
- ANO6 (anoctamin 6)
- APOE (apolipoprotein E)
- AQP1 (aquaporin 1 (Colton blood group))
- AQP11 (aquaporin 11)
- AQP12A (aquaporin 12A)
- AQP12B (aquaporin 12B)
- AQP4 (aquaporin 4)
- ARHGAP4 (Rho GTPase activating protein 4)
- BCL11A (BCL11 transcription factor A)
- BDNF (brain derived neurotrophic factor)
- BMPR2 (bone morphogenetic protein receptor type 2)
- CAV3 (caveolin 3)
- CCDC51 (coiled-coil domain containing 51)
- CDH1 (cadherin 1)
- CDH2 (cadherin 2)
- CDKL3 (cyclin dependent kinase like 3)
- CDKL5 (cyclin dependent kinase like 5)
- CLASP2 (cytoplasmic linker associated protein 2)
- CLCN3 (Cl-/H+ antiporter 3)
- CLCN6 (Cl-/H+ antiporter 6)
- CLN3 (CLN3 lysosomal/endosomal transmembrane protein, battenin)
- CLNS1A (chloride nucleotide-sensitive channel 1A)
- CTTN (cortactin)
- CXCL12 (C-X-C motif chemokine ligand 12)
- DCC (DCC netrin 1 receptor)
- DEPTOR (DEP domain containing MTOR interacting protein)
- DIP2B (DIP2 acetate--CoA ligase B (putative))
- DISC1 (DISC1 scaffold protein)
- DNM2 (dynamin 2)
- DSCAM
- EDN1 (endothelin 1)
- EFNA5 (ephrin A5)
- EPHA7 (EPH receptor A7)
- FGF13 (fibroblast growth factor 13)
- GDI1 (GDP dissociation inhibitor 1)
- GNB3 (G protein subunit beta 3)
- GOLGA4 (golgin A4)
- GPRC5B (G protein-coupled receptor class C group 5 member B)
- GSK3B (glycogen synthase kinase 3 beta)
- HSP90AA1 (heat shock protein 90 alpha family class A member 1)
- ISLR (immunoglobulin superfamily containing leucine rich repeat)
- ISLR2 (immunoglobulin superfamily containing leucine rich repeat 2)
- JUP (junction plakoglobin)
- KCNMA1 (potassium calcium-activated channel subfamily M alpha 1)
- KIAA0319 (KIAA0319)
- L1CAM
- LIMK1 (LIM domain kinase 1)
- LRRC8A (leucine rich repeat containing 8 VRAC subunit A)
- LRRC8E (leucine rich repeat containing 8 VRAC subunit E)
- MACF1 (microtubule actin crosslinking factor 1)
- MAG (myelin associated glycoprotein)
- MAP1B (microtubule associated protein 1B)
- MAP2 (microtubule associated protein 2)
- MAP3K13 (mitogen-activated protein kinase kinase kinase 13)
- MAP3K7 (mitogen-activated protein kinase kinase kinase 7)
- MAPT (microtubule associated protein tau)
- MEGF8 (multiple EGF like domains 8)
- MT3 (metallothionein 3)
- NRCAM
- NRP1 (neuropilin 1)
- NTN1 (netrin 1)
- OLFM1 (olfactomedin 1)
- OXSR1 (oxidative stress responsive kinase 1)
- P2RX7 (purinergic receptor P2X 7)
- PAFAH1B1 (platelet activating factor acetylhydrolase 1b regulatory subunit 1)
- PAK1 (p21 (RAC1) activated kinase 1)
- PLEK (pleckstrin)
- PLXNA3 (plexin A3)
- PLXNA4 (plexin A4)
- POU4F2 (POU class 4 homeobox 2)
- PRKD1 (protein kinase D1)
- PRR16 (proline rich 16)
- PTEN (phosphatase and tensin homolog)
- PTPRS (protein tyrosine phosphatase receptor type S)
- PUM2 (pumilio RNA binding family member 2)
- RAB21 (RAB21, member RAS oncogene family)
- RGMA (repulsive guidance molecule BMP co-receptor a)
- RHOA (ras homolog family member A)
- RNF6 (ring finger protein 6)
- RTN4 (reticulon 4)
- RTN4R (reticulon 4 receptor)
- RUFY3 (RUN and FYVE domain containing 3)
- SCT (secretin)
- SCTR (secretin receptor)
- SEMA3A (semaphorin 3A)
- SEMA3G (semaphorin 3G)
- SEMA4D (semaphorin 4D)
- SEMA5A (semaphorin 5A)
- SEMA6C (semaphorin 6C)
- SEMA6D (semaphorin 6D)
- SEMA7A (semaphorin 7A (JohnMiltonHagen blood group))
- SHANK3 (SH3 and multiple ankyrin repeat domains 3)
- SHTN1 (shootin 1)
- SIN3A (SIN3 transcription regulator family member A)
- SLC12A1 (solute carrier family 12 member 1)
- SLC12A2 (solute carrier family 12 member 2)
- SLC12A4 (solute carrier family 12 member 4)
- SLC12A6 (solute carrier family 12 member 6)
- SLC26A5 (solute carrier family 26 member 5)
- SLIT1 (slit guidance ligand 1)
- SMURF1 (SMAD specific E3 ubiquitin protein ligase 1)
- SPP1 (secreted phosphoprotein 1)
- STK39 (serine/threonine kinase 39)
- TRIM46 (tripartite motif containing 46)
- TRPC5 (transient receptor potential cation channel subfamily C member 5)
- TRPV2 (transient receptor potential cation channel subfamily V member 2)
- TRPV4 (transient receptor potential cation channel subfamily V member 4)
- TWF2 (twinfilin actin binding protein 2)
- UCN (urocortin)
- ULK1 (unc-51 like autophagy activating kinase 1)
- ULK2 (unc-51 like autophagy activating kinase 2)
- VEGFA (vascular endothelial growth factor A)
- VIM (vimentin)
- WNK1 (WNK lysine deficient protein kinase 1)
- WNK3 (WNK lysine deficient protein kinase 3)
- ZFYVE27 (zinc finger FYVE-type containing 27)

GO term: regulation of cell size
Any process that modulates the size of a cell.
Identifier: GO:0008361
Synonyms: cell size control
Parent terms: is a regulation of cellular component size
Child terms with annotated genes: cell volume homeostasis (30); negative regulation of cell size (6); positive regulation of cell size (7); regulation of cell diameter (1); regulation of extent of cell growth (79)
